Organism: Homo sapiens
Source: Probes & Drugs

Targets (5):
- PIK3CA (phosphatidylinositol-4,5-bisphosphate 3-kinase catalytic subunit alpha): inhibitor; biochemical pActivity 6.57
- PIK3CB (phosphatidylinositol-4,5-bisphosphate 3-kinase catalytic subunit beta): inhibitor; biochemical pActivity 5.26
- PIK3CD (phosphatidylinositol-4,5-bisphosphate 3-kinase catalytic subunit delta): cellular pActivity 8.41
- PIK3CG (phosphatidylinositol-4,5-bisphosphate 3-kinase catalytic subunit gamma): inhibitor; biochemical pActivity 5.42
- PIK3R1 (phosphoinositide-3-kinase regulatory subunit 1): cellular pActivity 6.57

Compound: compound 2q [PMID: 30986068]
